# NFRKB (nuclear factor related to kappaB binding protein)

Organism: Homo sapiens
Source: RegNetwork

Targets (2):
- NFKB1 (nuclear factor kappa B subunit 1)
- JUN (Jun proto-oncogene, AP-1 transcription factor subunit)
